xeroderma pigmentosum
Danio rerio, Alliance of Genome Resources disease annotations

A syndrome that is characterized by a deficiency in the ability to repair ultraviolet damage that has material basis in autosomal recessive inheritance of DNA repair.

Identifier: DOID:0050427
Synonyms: Kaposi's disease; Kaposi disease
Parent terms: is a autosomal recessive disease; is a pre-malignant neoplasm; is a pigmentation disease; is a syndrome; is a photosensitivity disease; is a Skin Abnormalities; is a Genetic Skin Diseases; is a DNA Repair-Deficiency Disorders
Child terms with annotated genes: XFE progeroid syndrome (2); xeroderma pigmentosum group A (2); xeroderma pigmentosum group C (1); xeroderma pigmentosum group D (1); xeroderma pigmentosum group E (1); xeroderma pigmentosum variant type (1); xeroderma pigmentosum group F (1); xeroderma pigmentosum group G (1); xeroderma pigmentosum group B (1); De Sanctis-Cacchione syndrome (1)
Evidence codes: IEA electronic annotation

Associated genes (9):
- ddb1 (damage specific DNA binding protein 1): implicated via orthology, IEA based on ddb-1 (Cel)
- ddb2 (damage specific DNA binding protein 2): implicated via orthology, IEA based on DDB2 (Hsa)
- ercc2 (ERCC excision repair 2, TFIIH core complex helicase subunit): implicated via orthology, IEA based on ERCC2 (Hsa), RAD3 (Sce), Xpd (Dme)
- ercc3 (ERCC excision repair 3, TFIIH core complex helicase subunit): implicated via orthology, IEA based on ERCC3 (Hsa), SSL2 (Sce), hay (Dme)
- ercc4 (ERCC excision repair 4, endonuclease catalytic subunit): implicated via orthology, IEA based on ERCC4 (Hsa), xpf-1 (Cel)
- polh (polymerase (DNA directed), eta): implicated via orthology, IEA based on PolH (Dme), RAD30 (Sce)
- terf2 (telomeric repeat binding factor 2): implicated via orthology, IEA based on Terf2 (Mmu)
- xpa (xeroderma pigmentosum, complementation group A): implicated via orthology, IEA based on XPA (Hsa), xpa-1 (Cel)
- xpc (xeroderma pigmentosum, complementation group C): implicated via orthology, IEA based on XPC (Hsa)

Further genes annotated to more specific terms (3):
ercc1, ercc5, ercc6
